DV-90
Homo sapiens, Harmonizome dataset Klijn et al., Nat. Biotechnol., 2015 Cell Line Gene Expression Profiles

Set type: cell line
Association: gene-cell line associations by differential expression of gene across cell lines
Measurement: gene expression by RNA-seq

High expression (1040):
TMEM88, ZFP36L2, ANTKMT, CASK, TFB2M, MACROD2, C8orf82, CILP2, GFUS, IFITM1, ZNF593, CIAO2B, F12, GPT, LAG3, NDUFS1, NKPD1, PRKCI, IBA57, FDFT1, RGS14, CES2, C1orf226, ISOC2, MRPL12,
ATP5F1D, PRXL2B, APEH, DHRS2, SPTBN1, KLHL35, ZSCAN5B, CCDC51, BTG3, LDHD, ATP5PO, TUFM, PLLP, DCTPP1, SDHB, RPL22L1, SFXN1, GSKIP, UST, NDUFS7, GLOD4, CHUK, CNNM4, PAFAH2, CEND1,
AMT, RRM2B, RPS26, COX6A1, CATSPERZ, PINX1, TMEM33, LYG2, THEM6, KRTCAP3, ATP5F1B, SCO2, SYNGR3, ETHE1, GDF15, GHITM, TLN2, COX7A2, LOC100133286, CBR1, RPUSD1, GSTM4, PURA, TRIM35, ABHD11,
NOXO1, ANK1, PGGHG, UQCRC1, ACBD5, SERPINB6, SLC13A4, CCNI2, TOMM22, MIR4653, TNFRSF10C, REEP4, KANK3, BICDL3P, PRDX3, FDXR, SLC25A11, COX7C, TMEM191A, RPS19BP1, MPND, SAP25, GUK1, MPDU1, PRR15L,
PNPO, AMN, RAB40B, BCL6B, HPDL, TMEM102, NAB1, WDR18, PDE6B, TRIM54, PGRMC1, SH3RF1, PSCA, MCRIP2, MYLK4, EAF1, MED11, LIPA, COQ3, COX5B, KLF5, DNAJA3, MMEL1, ITPK1, RGS11,
PPP3CA, MRPS34, CRACR2B, NDUFB10, LARS2, PKM, IARS2, NDUFB8, MIR4721, NOP16, COA3, FAM234A, SLX1A, F2RL1, MAK16, ATAD3B, NRARP, PROCR, PFKFB2, ARHGAP42, MRM3, ETFBKMT, ATP5F1A, MUC3A, ACTR6,
CPED1, ATP5MK, MFSD6, YOD1, NDUFAB1, TNFRSF10A, TMEM256, MRPL49, TRUB1, TMEM52, MPST, SMPD2, CXCL16, DHRS4-AS1, TYMP, TIMM13, ALKBH7, COX4I1, HSD17B1, SLC2A4, UQCRQ, DHX15, PRADC1, FBXO44, TIMM10,
AURKAIP1, TLCD1, STK32C, CYC1, TRIM2, SPR, CTH, ATP9B, SDF2L1, C1QBP, SCO1, EXOSC4, PNPLA2, BRI3BP, WNT10B, SIM2, SDE2, LCK, YRDC, MUC6, ACO2, CD55, ISCA2, ETV7, FABP6,
PDXK, COQ9, SOD1, SLC25A10, HPSE, SRA1, LEPROTL1, LRRC73, NHP2, GRPEL1, FOXH1, CYSTM1, TPRG1L, NDUFA7, NOS1AP, MRPL55, MALINC1, GRPEL2, ALOX12B, LOC401010, ATP5ME, ATP5MC3, FOXRED2, HYAL1, TSFM,
GTPBP3, NDUFB7, FOXRED1, PPARGC1B, FBXO2, TSLIG3C, HARS2, RAC3, GPX1, SKP1P2, CFD, LETM1, PLK3, BTBD3, PLEKHB2, COX15, MCIDAS, CCNP, DTWD2, SLC60A1, FBXO38, SLC25A5, BTNL9, PMM2, SLC34A3,
SIAE, VILL, BBC3, RBM47, XPO7, MRPL23, SF3B5, EFNA3, MRPS16, MECOM, CARNMT1, PGAM5, HSP90AA4P, RPL8, ATL3, SLC27A5, RPP14, GCAT, SELENOI, ZNRF2, TNFSF9, SYNGR2, DESI2, COX18, PLCD1,
SUCLG1, PARD6A, SLC25A5-AS1, STUB1, PAM16, AAMP, TRAP1, BROX, MUC3B, NMU, ASPHD2, HSDL2, STRA13, FXYD3, ZNF511, HSPD1, JPH4, TRABD2A, CLDN4, MRPL28, CLTB, GATB, CDC14A, TOR4A, B3GNT1,
RRP7A, COLEC11, RDM1, SLC30A1, CAT, ABTB1, SDHD, ZNF664-FAM101A, BPNT1, TMEM128, FHAD1, ERCC3, MRPL43, TTI2, MPV17L2, DOK4, MRPL4, ACADVL, ECHS1, HMGCS1, FER1L5, MIB2, AEN, ATP1B1, MMACHC,
LOC100506248, NDUFV1, TMEM14A, PPP3CA-DT, GLTPD2, YDJC, UFM1, PRPS2, TSNAX, CPT1A, KIF3A, PRKCZ, MCCC2, LOC390806, FOXD2, TMEM70, LAMTOR4, ISYNA1, MISO1, PUSL1, HSD17B4, COL5A3, DCTN6, UQCR11, SPHK1,
METTL27, TNNC1, NDUFA10, RMDN2, ERLIN2, OPLAH, MDM2, SLC35G1, PCYT2, AXDND1, NDUFS3, GFM2, DHRS4L1, POLR3K, GSR, NSL1, JMJD4, PNPT1, H2AZ1, ATP7B, ACADSB, PRELID1, PEX7, MFN2, TUSC2,
NPRL2, IPO11, MRPS27, AP1AR, UQCRFS1, CLPP, AIRIM, DLEC1, PPIL6, ELMO3, METRN, MLST8, ISOC1, CD320, TST, PHB1, LBR, TIMM21, RILP, NLE1, COX8A, NDUFAF3, DGAT1, UQCC3, GET1,
THOC3, RPS20, C11ORF48, MIR3610, COX6C, NEK8, MRPS12, MRPS28, MRPL20, GLS2, MRPS7, MRPL46, PPFIA3, TMX2, EARS2, NARS1, ARF6, TMEM97, IFITM3, MIER3, CYSRT1, NUBP2, HDHD5, NOL9, KCNE2,
RPL30, CGREF1, LOC100130093, DHDH, MYD88, MRPL34, ATG9B, SARAF, TMED3, TXN2, PWWP2B, ACE, CARMIL1, CYB561D2, MSLN, SELENOW, PRMT5, DNPH1, UMPS, GAS2L1, GRK6, SREBF1, MIR4720, HMGCR, AHCYL2,
FH, B4GALNT3, PTRH1, C8orf33, SLC45A3, ESAM, ATP8B1, NDUFA6, APC2, PDHB, S100A14, LOC100506990, CCDC25, POP5, BSG, RTN4RL2, RDH13, L2HGDH, SETD7, SLC44A4, DFFB, SLC15A3, SLC35C1, SPTBN4, FSCN2,
PRR34-AS1, ZMYND15, IMP4, SLC67A2, ERICH1, ELOVL6, PYCR3, NXPH4, C1orf35, EPOP, SLC39A4, DQX1, KLHL17, FUCA2, HSP90B3P, NAPRT, SNORD17, NT5DC2, VPS4B, HLA-F, NDUFAF8, RRP9, SEMA4G, LIN7C, TM7SF2,
SEPHS2, RRS1, NTHL1, FCHO2, SENP3-EIF4A1, LMNTD2, SPTBN5, PHETA2, PPA2, PANK3, SPATA2L, MCAT, ACAA1, COQ8A, UQCRB, PTPRU, NAAA, EIF4A1, LOC692247, HSD17B8, PIN1, ACSBG1, DHODH, TLL2, NOC2L,
KCNQ1, KDELR3, CYP27B1, EI24, HNRNPF, MPG, ISCU, GRHL1, LRPAP1, SEMA3G, GCSHP3, TMEM208, TELO2, FAAP20, PIAS1, HMBS, SSPOP, PDHX, ARF1, NME1-NME2, LRRC58, KIFC2, ELOVL7, ENDOD1, PLBD1,
RFNG, ASB13, KHK, FAM131B, AGL, NEIL2, HPS6, JMJD8, SLC38A5, DENND10P1, SLX1A-SULT1A3, MRPS26, BORCS6, MAGI1, TRIAP1, CC2D2B, BDH2, SDHA, METTL26, PTP4A1, DDB2, ZNF576, PPM1J, IFI27L2, PAPSS1,
HAGHL, KGD4, TIMM44, DHRS4L2, LOC100130547, FEM1A, HSD17B10, FLVCR1, EPHA2, ANKRD39, DHX30, NDUFA9, ATAD3C, TRAPPC4, SMPD5, MRPL2, ZBTB42, SCD, CXADR, DLAT, CA13, DNAAF3, TMEM256-PLSCR3, NOS3, GPD1L,
DBNDD2, PLA2G12A, GRHL3, FAT1, TYSND1, DNAJC11, CCNO, DHRS13, HSPA4L, UQCR10, NDFIP1, ABHD10, POLR3H, TMEM141, ARHGAP44, RPS27L, NDUFA2, RABAC1, CCSAP, FGD4, ZDHHC20, SHFL, POP1, AUP1, WDR44,
DCXR, PAFAH1B2, TWF2, GSTP1, MIF-AS1, KCTD12, SYS1-DBNDD2, STPG3, MIF, SNORD55, ATP5IF1, MCU, PDE8B, TMEM253, FGFBP3, TPPP, CHCHD10, DYNLT4, OCLN, ZBTB32, CLCN2, LAP3, NDRG2, IDI2, TMEM45B,
CHKB-DT, POMK, NTMT1, SMPD3, FES, ABCB10, MTFP1, COPS9, SLC25A39, PAQR3, PODXL2, RAB3A, COA4, SAMD13, FABP5, STPG3-AS1, PNMA1, MYO19, CNOT6, PLCD3, PRR34, SCRIB, LONP1, C18orf32, ALG1,
METTL2A, IMP3, DBI, TENT5A, TSPAN3, CTXN1, NMB, NUDT12, KLB, RARRES1, R3HCC1, ABT1, METRNL, EMC8, COMTD1, C2orf72, DEPDC5, ATP5MJ, NME3, PEX10, TMBIM1, NADK2, PGF, COQ2, RDH11,
VDR, RPS5, FAHD1, GLYCTK, CISD3, DUOX1, EEF1D, TOMM40, AKR7A3, TWNK, MMP15, STAB1, FZD3, SPIRE2, PES1, NUDT22, AIFM2, ZDHHC11B, PDHA1, ATE1, MRPL42, TTLL12, NEU1, PACC1, CCDC24,
SNHG9, TIGD5, MAP3K21, HNF1A, TNXB, PYCARD-AS1, RN7SL2, ELAC2, ZNF787, RTN4R, RASSF7, GDPD1, ZNF587B, UBE2F-SCLY, EIF3K, MAPK15, PRMT5-AS1, MRPL18, LSR, MISP, EIF5A, PLCB3, DDX54, TMA7, MRPL41,
SNAP47, SOWAHD, ANKRD13C, GTF2A2, MAN2B2, CYP4V2, MVD, RPP38-DT, FBXO6, LOC100505549, CASKIN1, DGAT2, RBM3, RPAIN, ATP5F1C, SPIDR, ECSIT, CTDSPL, COA6, LONRF3, VPS37D, CCDC43, SLC33A2, MIR3620, CCDC47,
RNF126, CLIC1, EHF, COG2, TSEN2, FKBP2, SPTY2D1, PPM1N, TRADD, TRUB2, SLC16A14, ARL6IP1, ELOB, NQO2, MRPL32, SNRNP25, MAGIX, TBL3, ADCY4, MAD2L1, HFE, BUD23, PDIK1L, POLRMT, WFDC21P,
GNB5, IGFALS, NUDCD2, AFAP1-AS1, ZFPM1, SQLE, GSTCD, UBE2G2, LINC00673, PYCARD, MIR4695, DDX21, GMPPB, WRNIP1, RPUSD2, TMEM177, WDR82, FGF18, ZNF252P-AS1, MRPL3, WDR74, NUDT8, EPN3, ZNF468, MRPL57,
MDP1, MIR937, DUSP4, GFM1, IDH3B, PTBP1, OXSR1, IDH1, SMIM15, ABHD15, NDUFB9, MTCH2, ESRRA, KCNQ4, SMPDL3B, CHPF, LSS, CDR2L, ADGRF3, MCRS1, RRM2, KHDRBS3, HIBCH, NKD2, TUBB4B,
MRTO4, POTEKP, DDOST, HSD17B11, NSMF, MZT2B, ANGPTL6, C12orf75, SLC25A15, ATAD3A, COX20, TEX264, CHRNA5, GPX2, CIAPIN1, MRPS18A, IDI2-AS1, TMEM238, LOC257396, EIF3G, GLB1L2, POP7, ETFDH, MIR3656, COA7,
NRGN, PCCB, ATP8A1, PWP2, TOMM6, CNOT7, HR, RHOT2, SPRTN, ACY1, PSMD13, ZNF321P, PHB2, C3orf49, KIF9, FGD5, TFR2, ALKBH2, KLF16, RER1, SLC25A1, DARS2, ZNF219, TRAPPC2L, MLX,
ADISSP, REPS2, RPP25, QARS, SPATC1L, AIFM1, FBXW4P1, CFAP157, LIMK2, ZNF438, VDAC3, ZNHIT2, WDR55, TBC1D4, AGMAT, KLHL8, RPS9, MANF, ALDH1B1, PHETA1, RPL14, RPUSD4, LIMS1, SGPP2, PAXX,
THAP3, NDUFA11, ETV2, ACAT2, GPR62, ATP5PB, BAK1, CDK5RAP3, EPPK1, HSD3B7, S100A6, HEATR3, CBX7, MIR1226, PPAN, C1D, CYB5A, MRPL15, TLE2, NUS1, DLST, SPTAN1, GAN, TM7SF3, SBSPON,
TSPAN13, PGGT1B, NDRG4, ABHD14A-ACY1, ZNF620, FRMD8, NENF, LRRC56, SNORD23, SAMM50, HSPA9, ACTR5, LRRC1, SUOX, ANO1, DERL3, NEURL1B, TTC38, RASSF1, TERF1, MRPL35, OCIAD1, CMTM8, RAB4A, NDUFB2,
DCAF4, PLEKHJ1, SCLY, CLDN7, HDDC3, TXNL4A, SORD, SPON2, IDI1, LZTS3, BOP1, PRMT1, NUDT19, PYCR1, MST1R, AKR7L, HEXB, SLC17A5, CARMIL3, SH3BGRL2, LYRM7, DDX28, ERN2, POC1A, TMEM185B,
ZNF792, CORIN, ADAM15, PPIF, SLK, PSMB3, CLUH, FBXL6, PIP5KL1, SLC25A35, RAET1K, RPS19, FLYWCH2, MRPL53, COX14, C6orf136, DPH1, ABHD6, LRRC45, GATD3, DGCR6L, POLR2K, RAP1GAP2, INTS10, NAGPA-AS1,
MECR, UTP15, POMZP3, FAM174C, LOC389247, NIPSNAP1, LOC401068, KCNK7, NME2, LAPTM4B, SLBP, ARL9, SEPTIN11, SNORC, PGP

Low expression (551):
PSMD10 DCP2 PJA2 KDM3A TMEM67 POGZ ZNF713 ZSCAN26 CASD1 TXNRD2 QSER1 ATF7 CBX5 FKBP15 PRDM2 FAM161A KIAA0825 MOB3A STRADA OGT WDTC1 SMIM30 ANKLE2 CNOT4 POLE4
KDM2B SETX LTN1 LRRC37A3 CERK STARD3NL KNOP1 MBD4 MIR3198-2 RAB11FIP3 UBE2Q2 IFT70A CCNI CCDC167 SENP7 ZFP69 S100PBP MAGED2 DYNC1I2 CKMT2 DNAL4 C19orf12 WASF1 TMEM170B ZER1
LOC100506679 CEP126 LARP7 GCNA PLEKHG2 ZNF609 AGO4 KIAA1586 AGBL3 EDC3 TAF7 VPS8 USP13 PSMG3-AS1 FBXL2 NAT14 DMXL2 SMAP1 DDX50 MIR4742 DNTTIP2 MOB1B PRPF3 SPMIP4 BSDC1
FAM234B PIANP ST3GAL5 RPRD2 TEX14 TMEM39B UBE2E1 GK LOC100652999 KDM5A LOC400099 CYP51A1 ZFR ODAD1 BNIP2 ZNF420 DHX57 KLHL5 CDC5L SREK1 BRAF JMJD1C UVRAG AKAP6 KHDC4
RNF146 ARHGAP1 UBE2E2 FAM120B ZMYM4 KLHDC10 CLIC4 ZNF106 KLF7 FAM228B RCOR3 ZCCHC17 ZNF449 L3MBTL3 GPRASP1 LINC01023 ZFC3H1 SOS2 RAD23B ACYP2 CEP41 TOGARAM1 VPS54 CPNE1 CIB2
TEX30 TECTA CERCAM TSC2 DENND5A BANP SENP1 SGO2 ZNF555 PABPC4 PDCL3P4 MT-ND4L COL9A2 ZNF559-ZNF177 CEP350 LCA5 SNHG33 LOC100506844 SEPTIN7 CDK5RAP2 FXR1 JOSD1 PUS10 KAT7 STX16
MYO5A PEF1 SOAT1 EDC4 BIRC2 ERO1B EHBP1 TTLL1 HOMER1 ZMYM5 YY1AP1 GIGYF2 SCAMP5 CROT KPNA6 DUSP5 SPECC1L HSPH1 BBS10 TUT4 C1orf220 CRTC2 CCDC91 IFT70B SCOC
NIPBL TCEA2 GAMT ATP6V0E2-AS1 PGBD1 BTBD8 MIR1915HG UBAP2L GIT2 RNF10 ABCF1 LUC7L3 SWAP70 PHF20 NR3C1 FAM117A KCND1 SPIRE1 TP53TG1 MED23 MSANTD4 UHRF2 ZBTB10 CPLANE1 CCDC92
TCAP SCMH1 SLC29A4 BPTF ECH1 RASGRF2 LOC642441 RNF20 DNMT3A P2RX5 CARD8 PRRC2B ZNF177 THEMIS2 PRPF39 NUP205 PI4KB FBXW4 EFHC1 GPNMB ZNF605 SNORA59A TXLNA GLG1 MED12L
TET1 PCED1B LOC644936 ZNF32 ZC3H11A MT-ND6 FIGNL1 RNU2-2 OSBPL8 OGA ZC3H18 SCYL3 FTX FBXO11 PKD1L1 SUPT7L GRK3 KIFAP3 GPRASP2 SCLT1 HECTD2 KTN1 ARL4D SSH2 B3GAT2
RNU2-1 TSC1 CHD6 SRPK2 PPFIA4 ERMAP TSLIG1 FNBP1 G6PD CDK13 H6PD TBCEL TUG1 PRKD3 NME4 PLBD2 ASXL1 PHF21A USP27X-DT EPM2AIP1 NCOA6 KHDRBS1 TMEM64 MIR1182 LRRC17
SMG9 MIOS FAM120C NUP214 RPP30 ZFHX3 SNORD119 MLH1 MTX3 ZNF559 GPATCH1 XRRA1 ADD3-AS1 CLK1 TRIP11 SKIC3 ZNF76 PIGC PCF11 ELMOD3 KBTBD2 THBS4 RLF TLN1 KCNMB3
DPF2 EPS15L1 DUBR TRPC1 GABPB2 SH2D5 SLC36A4 SPRED3 SPAG9 PLA2G4C PBDC1 TPRA1 ADD3 WFDC3 BCLAF3 DLX4 WDR35 CYP27A1 CIBAR1 NRDE2 RALGPS2 LOC283887 PM20D2 PRKACB CEP89
ZNF274 ATP6V0E2 ZNF512B LOC100505942 EXO5 GABARAPL1 SLC26A5 ASAP1 TBC1D13 SPAG16 VPS45 LRTM3 RTL8B ZCCHC9 C6orf163 CBLL1 MT-ND5 HLTF PIK3CA ZNF140 LRGUK GAREM2 ERICH6 KLF2 CREBBP
FAXC TBCK IL11 VEZF1 MARCHF7 GARIN1A C6orf120 PHF12 ZNF260 LOC100132215 KRCC1 TJAP1 MPP1 MORC2 LRIF1 PKIG ATXN2L SUN2 AS3MT AP1M1 PLEKHO1 HDAC9 LRRN4CL NOC3L BMAL1
NICOL1 PATL1 CCNL1 KBTBD7 MYOM1 ARHGAP17 TTC14 TP53BP1 COG1 SNORA55 CELA2B MORN4 LOC100379224 GNPDA2 WHAMMP3 THUMPD3-AS1 MON2 ZNF335 AFDN RBM33 GPRASP3 SENP5 LRCH3 NUDT17 UTRN
DMTF1 FSIP1 GSE1 DDX27 LOC100507634 CCDC88A RDX ORMDL1 ZNF189 PDCD7 FP6628 ODF2L CEACAM19 MRAS ZNF224 USP25 CYP2U1 RANBP6 CDC42EP3 SIX4 PNISR C9orf40 SZT2 C1QTNF6 GPR19
MICAL3 TCF7L1 GPR179 MCRIP1 SANBR SLFNL1-AS1 RHNO1 LATS1 RDH5 IFT74 HOXA3 ZNF268 CCDC14 HLA-A HELLS MCL1 TMEM17 CSTF3 GAB3 CUL7 LDAH SH3BP5 MGAT5B ZC3H13 RBM26
ARMCX5-GPRASP2 ZBED5 CLDND1 ATF7IP DCBLD2 SYNM ZBED8 HGS MYH10 NAGK PRKAR2B DCAF5 KLF10 LOC728752 RBBP6 NFAT5 DNM3 ATF5 RPL32P3 PARP6 PTPN1 MT-TH MTF2 MIR4751 ARRDC1-AS1
GTF3C1 RECQL EGR2 SMARCAL1 SMURF2 KMT2B KMO CWF19L2 ABHD8 USP20 CTSK ZNF614 SHF ZNF134 CEP95 GARRE1 RFX1 WDR26 ZRANB2 TFE3 CYP51A1-AS1 CBFA2T2 PSKH1 GCA ZNF284
APBB1 NKTR EID1 ELOVL5 TRAPPC6B PUM1 STS LINC01089 NPFF DCAKD NHLH1 C22orf46P ZNF14 RIPOR3 ANXA6 CHD9 ETV1 LOC100130157 VCF1 HROB EFL1 FAM171B R3HCC1L DNAAF9 UBR4
FBXL5 ZNF10 MT-ATP8 ERBIN PIGT TLCD5 ST7L ARMCX5 AKNA HEATR6 MBD6 KMT2E SMC6 ANKRD44 FAM89A FNBP1L HCG27 C11orf68 RIT1 MRPL9 SEC22A SPATA1 ZNF248 C2orf42 TLK2
SEPTIN7P2
